cetn2
Homo sapiens, Harmonizome dataset GeneRIF Biological Term Annotations

centrin, EF-hand protein, 2. Caltractin belongs to a family of calcium-binding proteins and is a structural component of the centrosome. The high level of conservation from algae to humans and its association with the centrosome suggested that caltractin plays a fundamental role in the structure and function of the microtubule-organizing center, possibly required for the proper duplication and segregation of the centrosome. [provided by RefSeq, Jul 2008] (NCBI Entrez Gene Database, 1069)

Set type: biological term
Association: gene-biological term associations from literature-supported statements describing functions of genes
Measurement: association by literature curation

Genes (2):
- CETN2 (centrin 2)
- TTK (TTK protein kinase)
